developmental and epileptic encephalopathy 82
Xenopus tropicalis, Alliance of Genome Resources disease annotations

A developmental and epileptic encephalopathy characterized by onset of seizures in the first year of life, hypotonia, feeding difficulties, severely impaired intellectual development, and global developmental delay that has material basis in homozygous or compound heterozygous mutation in the GOT2 gene on chromosome 16q21.

Identifier: DOID:0080715
Synonyms: DEE82; deficiency of mitochondrial glutamate oxaloacetate transaminase; early infantile epileptic encephalopathy 82; EIEE82; GOT2 deficiency; GOT2-RELATED CONDITION
Parent terms: is a early infantile epileptic encephalopathy; is a autosomal recessive disease; is a developmental and epileptic encephalopathy
Evidence codes: IEA electronic annotation

Associated genes (1):
- got2 (glutamic-oxaloacetic transaminase 2): implicated via orthology, IEA based on GOT2 (Hsa), got2a (Dre)
